Organism: Homo sapiens
Source: GenCC gene-disease validity submissions

Genes (1):
- TEKT3 (tektin 3): limited (unknown, Labcorp Genetics (formerly Invitae)) PMID:18951373 PMID:36708031

Disease: spermatogenic failure 81
Identifier: MONDO:0859522
